Organism: Homo sapiens
Source: Harmonizome dataset GeneRIF Biological Term Annotations
Set type: biological term
Association: gene-biological term associations from literature-supported statements describing functions of genes
Measurement: association by literature curation

Genes (56):
ALK APOA1 AR BCL11A BCL6 BEST1 BIRC5 BRAF BRCA1 BRCA2 BST2 BUB1 CD34 CD40 CD9 CDX2 CHD7 CLCN1 DSG3 ESR1 FGFR3 FHL1 FLG FSCN1 GPI
HMGA2 IGH IKBKB IKBKE ITCH KRAS L1CAM LGALS1 MECOM MFN2 MKI67 MYC MYOC NOD2 PAEP PAX2 PDCD1 PECAM1 PIK3CA PLAG1 PRKN PTEN RB1 S100A9 SMARCB1
SYNJ2 TGFB1 TGM3 TNNI3K WT1 YY1

Gene set: morphologic
